Organism: Drosophila melanogaster
Source: FlyEnrichr library GO Biological Process GeneRIF Predicted zscore
Set type: genes predicted for the term from their co-expression with genes already linked to it

Genes (34):
- AGO2 (Argonaute 2)
- Arf1 (ADP ribosylation factor 1)
- Atg16 (Autophagy-related 16)
- BoYb (Brother of Yb)
- BubR1 (Bub1-related kinase)
- cmet (CENP-meta)
- cpb (capping protein beta)
- drk (downstream of receptor kinase)
- Eb1 (Eb1)
- emb (embargoed)
- Ge-1 (Ge-1)
- Iswi (Imitation SWI)
- Klp61F (Kinesin-like protein at 61F)
- koi (klaroid)
- krimp (krimper)
- loco (locomotion defects)
- Map205 (Microtubule-associated protein 205)
- mei-41 (meiotic 41)
- mst (misato)
- ncd (non-claret disjunctional)
- Nup214 (Nucleoporin 214kD)
- Nup98-96 (Nucleoporin 98-96kD)
- pav (pavarotti)
- pds5 (precocious dissociation of sisters 5)
- rod (rough deal)
- scra (scraps)
- SMC1 (Structural maintenance of chromosomes 1)
- Spc105R (Spc105-related)
- step (steppke)
- sti (sticky)
- Sym (Symplekin)
- Tbce (Tubulin-binding cofactor E)
- TER94 (Transitional endoplasmic reticulum 94)
- Vang (Van Gogh)

Gene list: gamete generation (GO:0007276)
